# Negative Regulation of Hydrolase Activity (GO:0051346)

Organism: Homo sapiens
Source: Enrichr library GO Biological Process 2026
Set type: genes annotated to a Gene Ontology biological process
Resource: http://www.geneontology.org/

Genes (25):
- KLRK1 (killer cell lectin like receptor K1)
- RCC2 (regulator of chromosome condensation 2)
- TMED2 (transmembrane p24 trafficking protein 2)
- CHP1 (calcineurin like EF-hand protein 1)
- PLXNB3 (plexin B3)
- FICD (FIC domain protein adenylyltransferase)
- ARPP19 (cAMP regulated phosphoprotein 19)
- SH3BP4 (SH3 domain binding protein 4)
- RASA4 (RAS p21 protein activator 4)
- DAB2IP (DAB2 interacting protein)
- GNAT1 (G protein subunit alpha transducin 1)
- GPSM1 (G protein signaling modulator 1)
- MAST3 (microtubule associated serine/threonine kinase 3)
- LRRK2 (leucine rich repeat kinase 2)
- LRCH1 (leucine rich repeats and calponin homology domain containing 1)
- ARL2 (ARF like GTPase 2)
- ECM1 (extracellular matrix protein 1)
- ARFGEF1 (ARF guanine nucleotide exchange factor 1)
- EPM2A (EPM2A glucan phosphatase, laforin)
- URI1 (URI1 prefoldin like chaperone)
- PLIN5 (perilipin 5)
- RRP1B (ribosomal RNA processing 1B)
- EPPIN (epididymal peptidase inhibitor)
- USP17L2 (ubiquitin specific peptidase 17 like family member 2)
- ATP5IF1 (ATP synthase inhibitory factor subunit 1)
